regulation of translation at postsynapse, modulating synaptic transmission
Macaca mulatta, Gene Ontology annotations

Any process that modulates synaptic transmission by regulating translation occurring at the postsynapse.

Identifier: GO:0099578
Parent terms: is a postsynaptic modulation of chemical synaptic transmission; is a regulation of translation at synapse, modulating synaptic transmission; is a regulation of translation at postsynapse
Aspect: biological process
Evidence codes: IEA electronic annotation

Genes annotated directly (1):
- EIF4E (eukaryotic translation initiation factor 4E): involved in, IEA
